# proteasome core complex, beta-subunit complex

Organism: Nakaseomyces glabratus CBS 138
Source: Gene Ontology annotations
Aspect: cellular component
Evidence codes: IEA electronic annotation

The proteasome core subcomplex that constitutes the two inner rings of the proteasome core complex. An example of this component is found in Mus musculus.

Genes annotated directly (1):
- CAGL0D03058g: part of, IEA

Identifier: GO:0019774
Parent terms: is a protein-containing complex; part of intracellular anatomical structure; part of proteasome core complex
